Apoptotic Execution Phase R-HSA-75153
Homo sapiens, Enrichr library Reactome 2022

Set type: genes taking part in a curated pathway
Resource: https://reactome.org/download-data

Genes (52):
ACIN1, ADD1, BCAP31, BIRC2, BMX, CASP3, CASP6, CASP7, CASP8, CLSPN, CTNNB1, DBNL, DFFA, DFFB, DNM1L, DSG1, DSG2, DSG3, DSPP, FNTA, FZR1, GAS2, GSN, H1-0, H1-1,
H1-2, H1-3, H1-4, H1-5, HMGB1, HMGB2, KPNA1, KPNB1, LMNA, LMNB1, MAPT, OCLN, PKN2, PKP1, PLEC, PRKCD, PRKCQ, PROC, PTK2, ROCK1, SATB1, SPTAN1, STK24, STK26, TJP1,
TJP2, VIM
